Organism: Homo sapiens
Source: Harmonizome
Disease- or phenotype-causing gene mutations for heritable human diseases or phenotypes curated from biomedical publications

EVC, EVC2 (ellis-van creveld syndrome; OMIM mapping confirmed by DO. [SN]. (Human Disease Ontology, DOID_12714))
GDAP1 (charcot-marie-tooth disease, axonal, with vocal cord paresis)
SPTLC1 (neuropathy, hereditary sensory and autonomic, type ia)
TPM1 (cardiomyopathy, familial hypertrophic, 3)
DSP (arrhythmogenic right ventricular dysplasia 8)
MPL (thrombocythemia 2)
PLS3 (bone mineral density qtl18, osteoporosis)
OFC4 (orofacial cleft 4)
CLCN1 (myotonia congenita, dominant)
STING1 (sting-associated vasculopathy, infantile-onset)
RAF1 (cardiomyopathy, dilated, 1nn)
HSD17B10 (?mental retardation, x-linked syndromic 10)
CHD8 ({autism, susceptibility to, 18})
SYNE4 (deafness, autosomal recessive 76)
NOS3 ({ischemic stroke, susceptibility to})
HRAS ({thyroid carcinoma, follicular, somatic})
MPZ (neuropathy, congenital hypomyelinating)
PHOX2B ({neuroblastoma, susceptibility to, 2})
MTNR1B ({diabetes mellitus, type 2, susceptiblity to})
C3 ({hemolytic uremic syndrome, atypical, susceptibility to, 5})
CRTC1, MAML2 (mucoepidermoid salivary gland carcinoma)
SLC4A11 (corneal endothelial dystrophy and perceptive deafness)
FLT3 (leukemia, acute lymphoblastic, somatic)
ICOS (immunodeficiency, common variable, 1)
GSS (glutathione synthetase deficiency)
KITLG (hyperpigmentation, familial progressive, 2)
FL1 ({follicular lymphoma, susceptibility to, 1})
SCNN1B (bronchiectasis with or without elevated sweat chloride 1)
MYP19 (myopia 19)
DCN (corneal dystrophy, congenital stromal)

Collection: OMIM Gene-Disease Associations
